Smg1
Mus musculus, miEAA, miRTarBase mature

microRNAs (4):
- mmu-miR-3063-3p
- mmu-miR-1224-5p
- mmu-let-7b-5p
- mmu-miR-188-5p
